Set: PMC8979909-13353 2022 690 MOESM1 ESM.xlsx-ESR1 Filtered-Genes ESR1
Species: Homo sapiens
Database: Enrichr library Rummagene transcription factors
Study: PMC8979909
Set type: gene sets mined from supplementary tables of open-access papers
Resource: https://rummagene.com/

Genes (1014):
ZBTB7B, FTO, MYOF, ABAT, CADPS2, NOP14, SNAI1, TST, TMEM147, TRPC4AP, ANXA2, SFXN2, SRSF3, ZNG1B, KCNQ5, DHRS3, NUTF2, S100A11, DSN1, SULT2B1, KANK2, RNF223, ANKRD12, RPL29, ABCC5,
CLPSL2, GREB1, TBX2, ZFAND4, RHOBTB3, SYDE2, MAD2L1BP, MACC1, KLF10, TFF1, UCKL1, SYT12, VEPH1, LRRC10B, AZI2, ZNF598, GLCCI1, UBE2D1, BCAM, FBXW11, GSPT1, SP1, RPS6KL1, BRD3, TSSC4,
MIB2, SLC25A42, RASEF, TARBP2, HSPB1, GCHFR, DCAKD, ZNF644, MSMB, TIPARP, ALDH3A2, TRPM7, KCTD20, PNRC2, RAP2A, STC2, PCM1, SLC7A1, PCYT2, ZNF276, CCDC34, COL12A1, KALRN, TMPRSS4, TGFA,
GAS2L1, ZFYVE28, MAST2, VPS37C, DHX8, IFT20, CA12, KRT4, PPP1R13L, LASP1, RPLP2, CHD9, ATG4D, STX4, NRARP, PDCD10, ZNF592, PXK, PTGR1, KBTBD4, RDX, BCL6, TXNRD1, ZNF629, BFSP1,
ACSF3, TYW2, HES2, ZFP28, RANBP10, PLEKHH1, OVOL2, GAA, RARRES2, ZNF22, TRAPPC2L, TFE3, UNK, RAB40C, REEP4, LPCAT3, MUC1, P4HA2, KDM4B, HEATR6, LRRC58, CABIN1, UNC13D, ZSWIM6, PLA2G6,
ZCCHC7, FKBP14, SH2B3, GPKOW, AHDC1, SSR3, MRPS26, CLASP2, NBN, BCR, TXNIP, SCD, ABCA3, BMS1, NPRL2, NOMO3, DDAH1, TLN2, IVL, LETM1, CDCA7, NT5C2, FAM3B, ITGB6, PRKCD,
MCM8, JPH2, FAHD1, STRBP, RALGPS2, CCDC88C, CCL28, PLEKHH3, OTUD1, MAF1, FREM2, PARP4, SPRY2, SLC26A1, TMEM186, HSPB8, SCAMP4, ASS1, PMAIP1, MAP3K8, UBE2I, DHCR24, TFAP2C, UBE2O, TJP3,
RBBP8NL, ASB1, GRK4, MAFA, CKS2, ADK, GPT2, RCOR3, ID1, ANXA2P2, RABL6, NTHL1, ACBD5, CTBP2, KLHL21, RAPGEF3, SLC44A1, PPT1, ENO1, CRKL, HUS1, UBQLN4, DIP2C, TMEM184A, NT5DC3,
TECPR1, SLFN5, GSTP1, CGN, PHF13, EHD4, NCMAP, HOMER2, PCYT1A, RAB26, TPRA1, ORMDL3, SEC31A, MYB, CDCA7L, ALS2CL, PLAC1, SNX19, COX4I1, PRDX6, PRPS1, OLFML3, BAIAP2L1, EHBP1L1, SLC7A5,
SERBP1, CLTB, RAD54L, ARID3A, SLC39A10, TPCN1, SRI, CYFIP2, ABCD1, GAS6, PUM1, YRDC, MLPH, SLC25A30, ZNG1A, CDH1, LPIN1, DNMBP, ARHGEF19, KCTD18, MYO9B, ZNG1F, CLSTN3, BCL3, TMSB4X,
MCF2L, ADCY10, IQCE, BLNK, EPC2, E4F1, ATP13A2, AHNAK2, BSG, PRR15L, INTS9, CASP7, TRAF7, CENPT, PKM, ST8SIA4, ST6GALNAC2, CITED2, MRPL24, EMC10, GTPBP2, NUDT14, WDR59, PTK6, NOXA1,
CASP4, TPM1, RPL8, ZBTB40, ADGRG1, RHOC, SHARPIN, SYNJ2, FBXL19, MYLIP, DTWD1, FBXO34, PTPN13, PPP1R12C, GNPTG, LTBP3, POLRMT, PLD1, CAPN10, RGS4, PORCN, SERPINI1, PARVA, MOB1A, TCFL5,
KRT8, CNOT11, KEAP1, IPPK, WWP1, TCIRG1, CDK18, UTP3, LAMB3, FBLN1, ESD, MAP2K7, IFRD2, ARFRP1, MLXIPL, LRFN3, RAD23B, TTC39B, GPR153, NXNL2, MXD3, ANXA3, HYCC1, PIGP, SLPI,
GTF2F1, KIF21A, ANKRD40, TMEM150A, YIPF1, CD55, ABHD11, PEMT, COL9A2, WWC2, BOLA1, MNT, PRDM10, ARID5A, MIOS, NOAZFP, ATF1, RAPGEF5, TUBA1A, FMN1, CD46, NOMO1, NUAK1, NDST1, MAN2C1,
AMOTL2, ZNF583, ITGB2, TRIM47, TRIM38, MFSD12, BAD, ELP3, NUCB1, ATP1A1, ARFGEF2, GDPD1, JDP2, TDRD5, MIER1, LAMA5, GALNS, MGP, KCTD11, MFGE8, TCF7L1, NAA15, CUEDC1, HAGH, CMPK1,
BICD2, GGT6, CCND1, PLEKHJ1, CEP63, GGA1, GADD45GIP1, PDE6B, GCNT1, FABP3, MED4, SRD5A3, ZNRF1, AKAP1, LCN2, ALDH3B2, CHPT1, LYRM1, ISYNA1, LYSMD1, NAA38, ARRB1, RIGI, GBE1, EEA1,
TBX6, KCTD15, CANT1, BMF, PABPC3, EBAG9, CDH18, CISD3, TAGLN2, ADGRF1, NOC4L, GALNT7, PRKAG2, PHACTR1, TOMM40, TP53INP2, INPP5A, WNK1, COX7C, KCTD6, DERL1, ZNF281, B3GNT3, ZBTB7A, NAT14,
ACAD8, LOXL4, TRMT1L, CLEC16A, PMM2, PPRC1, DRC10, POGK, SUPT3H, PFDN2, ZNF787, NSUN3, CTDSP1, KMT2D, ZBTB41, NRDE2, SNX14, SHC1, ANAPC13, C1QTNF6, DDX23, ARFGEF1, CELSR1, ZNF786, TTC39C,
NAALADL2, AK3, UBE2R2, S100A10, ZBTB48, SUMO3, CYP2R1, GPRIN1, PRKACA, PLXNB2, RALY, ALPG, IL17RB, YY1AP1, CHST15, TPD52L1, RBM6, RBBP7, GPRC5C, NMT1, UBE3D, SWT1, LRRC8B, RIPK4, NRP1,
SERTAD2, EIF3A, PERP, ROBO1, GSTZ1, CETN3, GCLM, SIAH2, MPC2, HIVEP2, FAM20C, METAP1D, MYL6B, NBR1, GNB4, ANKS6, LRWD1, ZGPAT, TPM3, GNPNAT1, PIP, CASP5, YDJC, WDR62, SPATA2L,
ZFAT, ERN1, PA2G4, BATF, GAMT, TOR2A, TRMT6, YPEL2, NDUFC1, EVI5, MDM2, VPS13D, CSDE1, PTP4A2, WDR89, DIAPH3, ZNF3, ARHGAP35, TTC33, OPHN1, AGPS, GNAS, SCP2, ANXA6, SF3B2,
PLS3, CDK12, MPST, RANBP17, SLC7A6, PLEKHA1, LYPLAL1, CDS1, PLEKHA2, JUND, HPN, ELF3, TSPAN14, STAT5B, HHIP, BIRC5, FKBP10, DDX51, INPP5F, MSMO1, RBL2, CHMP4BP1, PLCB1, SIPA1L3, RNF19A,
FKBP4, NFKBIA, ZNF146, TIMCC, TBL1XR1, APRT, ST3GAL2, SLC25A25, USP36, SCNN1A, CEP135, GPR137, SF3A2, WFDC2, EMP1, SACK1B, PCDH1, GOLGA4, FRRS1, XYLB, ACOT9, HOXC10, RHOV, HMGXB3, ABCA12,
SLC9A8, MALSU1, SLC29A1, NUBP2, SYT8, GSE1, SEMA3B, ARL3, KLF6, E2F8, ALPI, DBR1, UPF1, VPS37D, HES1, TMEM120A, ERRFI1, ARHGAP32, CELF1, KCNK15, ZNF579, ELOVL2, SNCG, GRINA, KRT80,
CNDP2, NCCRP1, SGMS2, CIC, GSN, CHMP4B, DDX3X, RHOF, LAMTOR2, RANGAP1, BCAS1, TNFSF15, ABCB8, MB, RTKN, AGPAT2, PGS1, NECAB3, USP42, FOXK1, RHOD, DUSP6, AFAP1, QSOX2, DECR1,
SPPL2A, NUMA1, PDCL3, SLC11A2, VPS35, ZNG1C, LMBR1, GPR39, NRP2, G0S2, SLC10A3, PGPEP1, SMPD3, USPL1, HDAC7, RPS20, THBS1, FLNA, XPO7, NDC1, MCAT, TNS3, IFT81, SLC38A9, SLC25A1,
MIEN1, MYL6, KRT18, PLS1, MEF2A, PRCC, PGAP3, POLI, CAPN2, ARHGEF37, PKP2, CAP2, SPSB3, MAU2, EHD1, COLEC12, BLVRB, RGS10, FBXO48, SEH1L, ID4, DCAF6, HNRNPH3, RAB5C, CD9,
FBXO4, TBCA, FBXL16, FAM86B2, CHDH, WIPI1, LITAF, TACSTD2, DCBLD1, ORC6, IGFBP2, EXO5, DAP3, CPA4, ANXA9, PLEKHG3, ATP8B2, INTS10, ABCG1, WDR25, COPS7B, CRTC2, BRI3BP, CYB561, CAND1,
AP3M1, TRIM14, RPGRIP1L, ALDH3B1, PRSS27, KLF9, CLDND1, EPN3, NCOA4, PPL, MTHFD1L, EMC8, GATB, CDK17, NEK6, DNAJA2, CYTH3, LDB1, TSR3, FSTL3, CCNO, ZSCAN22, TNRC18, MT2A, PXMP4,
ITPR1, DCUN1D5, STAU1, SETD6, CES2, MPC1, TSC2, ULK4, CALCOCO1, LUC7L, CXXC5, SLC33A2, AIFM2, ESPN, HR, LARS2, ARHGEF38, HMBOX1, CRIP2, AGR2, MT1X, ERBB2, KBTBD7, FUT8, RNF144B,
SPIRE2, CCDC159, ALKBH4, APLF, SLC22A5, SUGP1, TRAPPC3, NAB2, LOX, GPR108, TEAD2, NRCAM, LPIN2, FBXL3, AHNAK, ADARB1, FAM86B1, DUSP23, APPL1, CBLC, BCAP31, IER5L, FBP1, RND3, SETD2,
CXCL17, ZNG1E, NAP1L4, EVI2A, EIF4B, PCBD2, ALPP, LRSAM1, LAMC1, SEMA3C, CYB5D1, CSRNP2, SIRT5, RAVER1, EPHB2, ANKRD1, ZNF641, NEDD9, TBKBP1, ECI1, CENPV, FAM227B, ACTN1, SCNM1, FUNDC1,
WDR26, TRIP10, DAPK2, ME3, TRMT2A, ZBTB37, SUSD2, ERI3, MANEAL, CARD10, SLC17A9, GLI3, PLAT, CSTB, AKAP8, ZMAT3, PHF23, THYN1, PIKFYVE, RBMS3, ACER2, AAMP, CLDN4, QSOX1, ITSN2,
AARS2, HSD17B4, CKB, LARP4, EIF4E2, ANXA1, SLC37A3, EEF2KMT, STPG1, NIT1, TNC, CRTC1, PPP4R1, MISP, MAPK9, ROBO3, PLEC, TTC3, SPC24, FUNDC2, MAT2A, MTDH, SFN, RANBP1, PTTG1IP,
PIM3, PGR, RALGAPA2, ZNF513, CLUH, TLE1, PHACTR4, CLCF1, USP40, CD82, SLC4A7, GTF2IRD1, USP5, RRAS, MALL, IL6ST, NDUFV2, RFX2, SKIL, CABLES2, SMG7, MAPK13, LDLRAD3, AGR3, BANP,
EPCAM, URB1, MTMR4, PHF12, SRCAP, CYP1B1, EIF2B5, PLEKHA8, ECSIT, BICC1, CDCA3, STRADB, VIPR1, ZNF346, BAZ2B, AFF1, TRAK2, CHURC1, HAUS8, AP2M1, GON4L, TPD52L2, COQ2, ALDH18A1, ESRP2,
ZNF341, RERG, CLP1, QPRT, PDCD6IP, GIPC1, PDLIM1, ADAMTSL5, B4GALT5, EFCAB14, DDIT4, PNKD, PPP2R1A, BHLHE40, PALMD, SLCO4A1, CDK5, PMEPA1, EPS8L2, SLC4A2, CKS1B, CCDC57, ENTPD5, RGL3, TRIAP1,
TNFAIP1, GRHL1, TNFRSF12A, EDN1, AMZ1, RPL12, MID1, IKZF2, NADSYN1, IKBKG, AAK1, SYT5, ETFDH, ST8SIA6, PWWP2B, JAK1, TP53I11, RAB18, FEM1A, NFKB1, CST6, PTPRF, ARFGEF3, TAX1BP1, RARA,
PTMA, RPL18A, PNPLA2, UBP1, TMEM11, SEC14L1, NNT, EEIG1, TMPRSS13, SLC25A36, POMT2, MYO10, NIPAL3, VPS9D1, STARD8, LHX4, SHMT1, ZC3H15, ACP6, MFSD2A, MED13L, TMED4, PLEKHA8P1, PABPC1, ETNK2,
KCNK6, HUWE1, SNX9, SH3RF2, ANKRD2, NOMO2, GPSM1, SPATA2, PPP4C, MCEE, ENAH, FADD, TJP1, PPM1M, MPHOSPH10, NRIP1, LTBR, LPAR1, PLCE1, PBLD, DCAF10, ENGASE, ZMYND11, D2HGDH, PISD,
ZNF335, HEBP2, GAPDH, PDE7A, TBC1D1, ASB13, TMBIM6, LATS1, TANK, DSTN, HOXB7, ANXA11, OLFML2A, STK25
